nicotinamide phosphoribosyltransferase activity (GO:0047280)
Homo sapiens, miEAA, GO Annotations indirect mature

microRNAs (16):
hsa-miR-155-5p, hsa-miR-16-5p, hsa-miR-183-3p, hsa-miR-218-5p, hsa-miR-223-3p, hsa-miR-2681-3p, hsa-miR-26a-5p, hsa-miR-26b-5p, hsa-miR-32-3p, hsa-miR-34a-5p, hsa-miR-4422, hsa-miR-4452, hsa-miR-4662a-5p, hsa-miR-4803, hsa-miR-491-3p, hsa-miR-6835-3p
